# myosin II tail binding

Organism: Caenorhabditis elegans
Source: Gene Ontology annotations
Aspect: molecular function
Evidence codes: IPI physical interaction

Binding to the tail region of a myosin II heavy chain.

Genes annotated directly (1):
- par-1 (Serine/threonine-protein kinase par-1): enables, IPI with nmy-2 PMID:8684486

Identifier: GO:0032035
Parent terms: is a myosin tail binding; is a myosin II heavy chain binding
